Relations of Homo sapiens NFATC2IP in MSigDB transcription factor motif sets, through Pathway Commons

NFATC2IP has its expression controlled by E2F1; E2F4; RB1; TFDP1; TFDP2.